Organism: Homo sapiens
Source: Harmonizome dataset HMDB Metabolites of Enzymes
Set type: metabolite
Association: protein-metabolite associations by manual literature curation
Measurement: association by literature curation

Genes (34):
MTTP PLB1 LIPE CPT1A LIPA CETP APOA4 DGAT1 APOA5 APOC3 CPT2 PNLIPRP2 PNLIPRP1 LIPC CEL DGAT2 CPT1B PNPLA4 LIPG MGLL PNLIP MOGAT2 LIPF MOGAT3 SLC27A1
CES1 APOE PNPLA3 P4HB APOA1 CD36 LPL MOGAT1 APOB

Set: TG(20:4(5Z,8Z,11Z,14Z)/20:1(11Z)/22:6(4Z,7Z,10Z,13Z,16Z,19Z))
Link: http://www.hmdb.ca/metabolites/HMDB54142
